Organism: Xenopus laevis
Source: Gene Ontology annotations
Aspect: molecular function
Evidence codes: IEA electronic annotation; ISS sequence or structural similarity

Genes annotated directly (2):
- mbtd1.L (mbt domain containing 1 L homeolog): enables, ISS
- tp53bp1.L (tumor protein p53 binding protein 1 L homeolog): enables, IEA

GO term: histone H4K20me2 reader activity
A histone reader that recognizes a histone H4 dimethylated at lysine 20.
Identifier: GO:0140005
Parent terms: is a histone H4 reader activity
